Transcription factor: SP100 (SP100 nuclear body protein)
Species: Homo sapiens
Database: ChEA3 tissue library, upper GI
Content: genes co-expressed with the factor in samples of this tissue

Co-expressed genes (300):
L2HGDH, CACNA1A, FBXL18, SDC3, RP11-290O12.1, NPM1P40, MIPOL1, TMEM212, AC006509.7, CTD-2062F14.2, SCIN, PCDHB1, AVL9, FAM228B, LRRC69, USP8, ZBTB20, DCD, ZNF26, SZT2, GPM6A, SLC2A4, RIC8B, ZNF280B, KIAA1328,
SYT14, ERCC4, MYOG, ASTN2, PGBD4, CFAP54, FADS3, SRGAP2B, HSPA4, ZNHIT1, ZNF268, FSIP2, PLA2G4C, PPM1N, FCRL5, FBXO15, USF1, GCNT4, RP11-93O17.2, HNRNPA1P54, SRGAP1, MTO1, ZSWIM1, RPAP2, MIA2,
TRABD2A, KCNJ3, CFLAR, YIPF4, LCMT2, CHST12, KPNA5, TMEM45A, TTC7B, PRRG3, FAM241A, TTC39C, RP11-325O24.5, CLN5, DPPA4, RIT1, PLD5, SCYL3, RP11-229P13.2, MSR1, KYNU, PPARA, REL, RPGRIP1, WIPF3,
RP11-38O23.4, ZNF397, ATAD3C, ARHGEF26, FAM107A, SOD2, SRD5A1, GBP1P1, SLC3A1, KLHL34, RP11-617J18.1, NABP1, FRK, PSMB9, SPTLC3, RP11-354K4.1, SPATA17, GNRHR2, SINHCAFP3, TRIM41, MVP, SAG, ZNF70, SCAND2P, HEPACAM,
AC008810.1, AL135745.1, NOPCHAP1, GABBR2, RP11-484L7.1, TMTC3, SHISA9, RP11-113I24.1, OPHN1, GDPGP1, SULT1A1, ZNF7, MAB21L3, MIXL1, GRIN2A, RILPL1, NEDD4, CFAP69, ABCC9, SHOX, ADAM32, PARD6B, C2CD3, CHST5, PDGFA,
WDPCP, MTHFD2P1, KLLN, FAM111B, CYP46A1, TBC1D8B, PCNX2, XAF1, PLCE1, SLC60A2P1, KCNJ15, APOBEC3D, HLA-DQA1, ME2, MTND1P23, FOXP1, SLC30A7, TPH1, CCDC122, BICC1, TIMM50, APOOL, PARP15, HS3ST1, SLX4IP,
RP11-179A10.2, RP5-994D16.11, TTC39B, GTF2IP13, ASB3, PLEKHA3, CCDC169, SSH1, MMAB, KARS1P3, SFT2D2, OSBPL6, PCDHA4, RP11-536C10.3, ADAM17, CAMK2B, MACC1, CYSLTR1, MORC4, PLA2R1, SIX3, ZC3H11D, TMEM106B, LCLAT1, BTN3A2,
TFDP2, AL023875.1, ATP9B, NTNG1, HMGN1P14, LINC02898, PTEN, ORC6, SULT1B1, ATP5F1A, INTU, GRAMD4P3, ARID3A, KAT7, IL5RA, COL8A1, PCDHGA10, AC008914.1, RP11-694O4.1, NR6A1, RP11-749H20.3, GJD2, IGHVII-30-43, RP11-24B13.2, BLOC1S6,
BROX, TTC19, KLRD1, AC109486.1, OR9Q1, HTN1, IREB2, CCNI2, AC000367.1, BCDIN3D, SENP5, MAFF, RBM22P2, LILRB4, SLCO6A1, ADAMTSL3, SPATA4, CARD8, PRCP, CDH6, RNASEH2B, GPR85, RP5-928E24.4, WDR43, CRB1,
CYP4F9P, GIGYF1, SLC13A5, SCLY, LPIN1, MIMS1, ZNF83, KANK1, MRPL40P1, CDIN1, MCF2L2, UBTFL9, PIAS2, SPP2, RP11-628J14.1, ZNF426, FGF23, EFR3B, REXO1L6P, CPEB1, NXPE3, GSTM3, NMD3, UBE2W, RP11-126M14.1,
RPSAP48, AC131056.6, ZNF121, TPRXL, DCUN1D3, AF111168.1, CHMP3, LRTM1, SRSF6, CCDC144BP, ZBTB8B, CCDC144A, NEUROD2, TULP4, GOLGA8G, RP13-643D4.1, ZNF37A, FAM221A, RAD54L2, ZNF302, FGF8, FYB2, LMOD3, ZSCAN30, ZAN,
PSG6, LRRC37A, EYA1, ADAMTS4, HS3ST3B1, BTBD1, MMS22L, XRCC2, MTRFR, SYTL2, MMP27, PTGIR, CD47, ATXN3, RP3-428A13.1, GUCA1C, ZNF688, CYP3A5, TNRC6B, ZNF414, FBXO33, ORC4, MX2, CTD-2299E8.1, CNNM2
